Disease: primary ovarian insufficiency 3
Species: Caenorhabditis elegans
Database: Alliance of Genome Resources disease annotations
Description: A primary ovarian insufficiency characterized by the cessation of ovarian function before the age of 40 years, with amenorrhea, hypoestrogenism, and elevated serum gonadotropin concentrations that has material basis in heterozygous mutation in the FOXL2 gene on chromosome 3q22.
Identifier: DOID:0080860
Synonyms: POF3; premature ovarian failure 3
Parent terms: is a autosomal dominant disease; is a primary ovarian insufficiency
Evidence codes: IEA electronic annotation

Associated genes (1):
- pes-1 (Forkhead box protein pes-1): implicated via orthology, IEA based on FOXL2 (Hsa)
